Organism: Dictyostelium discoideum
Source: Gene Ontology annotations
Aspect: biological process
Evidence codes: IBA biological aspect of ancestor

Genes annotated directly (1):
- pyr56 (UMP synthase): involved in, IBA

Further genes annotated to more specific terms (7):
- pyr1-3 (aspartate carbamoyltransferase)
- pyr4 (dihydroorotate dehydrogenase)
- udkA (uridine kinase)
- udkB (uridine kinase)
- udkC (adenylate cyclase domain-containing protein)
- udkD (adenylate cyclase domain-containing protein)
- uprt (uracil phosphoribosyltransferase)

GO term: UMP biosynthetic process
The chemical reactions and pathways resulting in the formation of UMP, uridine monophosphate.
Identifier: GO:0006222
Synonyms: UMP anabolism; UMP biosynthesis; UMP formation; UMP synthesis
Parent terms: is a pyrimidine ribonucleoside monophosphate biosynthetic process; is a pyrimidine ribonucleotide biosynthetic process; is a UMP metabolic process
Child terms with annotated genes: 'de novo' UMP biosynthetic process (3); UMP salvage (5)
